Organism: Homo sapiens
Source: miEAA, miRWalk Pathways mature

microRNAs (59):
- hsa-let-7b-5p
- hsa-let-7e-5p
- hsa-miR-1-3p
- hsa-miR-100-5p
- hsa-miR-101-3p
- hsa-miR-103a-3p
- hsa-miR-106a-5p
- hsa-miR-124-3p
- hsa-miR-128-3p
- hsa-miR-130b-3p
- hsa-miR-142-3p
- hsa-miR-148a-3p
- hsa-miR-155-5p
- hsa-miR-16-5p
- hsa-miR-17-3p
- hsa-miR-17-5p
- hsa-miR-181a-5p
- hsa-miR-186-5p
- hsa-miR-1914-3p
- hsa-miR-192-5p
- hsa-miR-193b-3p
- hsa-miR-196b-5p
- hsa-miR-197-3p
- hsa-miR-19b-3p
- hsa-miR-205-5p
- hsa-miR-21-5p
- hsa-miR-215-5p
- hsa-miR-23a-3p
- hsa-miR-24-2-5p
- hsa-miR-26b-5p
- hsa-miR-27a-3p
- hsa-miR-27b-3p
- hsa-miR-29c-3p
- hsa-miR-30a-5p
- hsa-miR-30c-5p
- hsa-miR-31-5p
- hsa-miR-320a-3p
- hsa-miR-324-5p
- hsa-miR-331-3p
- hsa-miR-335-5p
- hsa-miR-342-3p
- hsa-miR-34a-5p
- hsa-miR-375-3p
- hsa-miR-423-5p
- hsa-miR-425-5p
- hsa-miR-484
- hsa-miR-505-3p
- hsa-miR-505-5p
- hsa-miR-589-3p
- hsa-miR-615-3p
- hsa-miR-7-5p
- hsa-miR-744-3p
- hsa-miR-744-5p
- hsa-miR-9-5p
- hsa-miR-92a-3p
- hsa-miR-92b-3p
- hsa-miR-93-5p
- hsa-miR-96-5p
- hsa-miR-98-5p

microRNA set: P04394 Thyrotropin releasing hormone receptor signaling pathway
